microRNA set: RP1-80B9.2
Species: Homo sapiens
Database: miEAA, NPInter precursor

microRNAs (2):
- hsa-mir-150
- hsa-mir-29c
